Set: spermine nitric oxide complex
Species: Homo sapiens
Database: Harmonizome dataset CTD Gene-Chemical Interactions
Link: http://ctdbase.org/detail.go?type=chem&acc=C091861
Set type: chemical
Association: gene-chemical associations by manual literature curation
Measurement: association by literature curation

Genes (11):
ANXA5 CASP3 CYCS HMOX1 IL4 NFATC1 NOS3 PARP1 PRKG1 SOD1 TP53
